Gene list: neuron projection morphogenesis
Species: Homo sapiens
Database: Harmonizome dataset GO Biological Process Annotations 2025
Description: The process in which the anatomical structures of a neuron projection are generated and organized. A neuron projection is any process extending from a neural cell, such as axons or dendrites. (Gene Ontology, GO_0048812)
Link: http://amigo.geneontology.org/amigo/term/GO:0048812
Set type: biological process
Association: gene-biological process associations from curated gene annotations
Measurement: association by literature curation

Genes (158):
ALCAM RIPK2 NTF4 PLPPR4 SLITRK4 CPNE1 NCKAP1 CORIN MNX1 DIP2A SLITRK3 SLITRK5 DCC SPAG6 EPB41L3 MINK1 IQGAP1 MAP1S SSNA1 TRIM46 PPP1R12C ACTBL2 NYAP2 CTTN CTNNB1
S100B ANK3 WASL PTEN NTNG2 TNN PAX2 NRCAM SGK1 PARD6B CELSR2 TSC22D4 FLRT3 SLC9A7 SLITRK1 ATP7A EPHB3 SDC2 SHANK1 NYAP1 NRN1 FLRT1 LINC02762 ABITRAM DCDC2
ACTL8 LRRK2 TAOK2 KIF20B APLP1 PPP1R12B GPM6A EPHB1 METAP2 PARD3 ARHGEF7 DBNL BAIAP2 FGFR2 DICER1 DSCAML1 CNTNAP1 METAP1 BRSK2 RYK PKN1 CTNNA2 SLITRK6 S100A6 KLF7
BDNF BTBD3 ADGRB1 DRD2 DVL1 NRN1L SHTN1 LRP2 ISL2 SPTBN4 PACSIN1 APLP2 POTEI GAS7 DAB2IP DOCK7 PLXNB1 APP TAOK3 PLXNA1 MYO16 TRIO SRGAP2 NLGN1 BMP7
MAP6 ANKRD27 DNM2 ROCK1 ZNF365 TNIK NGF POTEE SLC39A12 DOCK10 EPHB2 ARC SLITRK2 MAP1B WNT7A MAP4K4 TMEM106B POU4F1 ATP9A ZDHHC17 IMPACT ISL1 NCKAP1L CDK5 KLK8
UBB NTF3 BRSK1 NRXN1 ZNF335 ACTG1 CNTNAP2 EPHA4 SPG11 APBB1 BCL11B POTEF LLGL1 RAB3A ARHGAP35 MAPK8IP2 EIF2AK4 DTNBP1 MEF2A FARP1 CNTN4 RAB10 AFG3L2 CDC42 ALS2
CTNND2 POTEJ SHANK3 TUNAR NEFH PPP1R12A PLXNA3 RAB8A
